protein-lipid complex assembly
Mus musculus, Gene Ontology annotations

The aggregation, arrangement and bonding together of proteins and lipids to form a protein-lipid complex.

Identifier: GO:0065005
Parent terms: is a protein-containing complex assembly; is a protein-lipid complex organization
Child terms with annotated genes: plasma lipoprotein particle assembly (26); lipid tube assembly (4)
Aspect: biological process
Evidence codes: IEA electronic annotation; ISO sequence orthology

Genes annotated directly (1):
- Apoa4 (apolipoprotein A-IV): involved in, IEA; ISO

Further genes annotated to more specific terms (29):
- Abca1 (ATP-binding cassette, sub-family A member 1)
- Abca7 (ATP-binding cassette, sub-family A member 7)
- Acsl3 (acyl-CoA synthetase long-chain family member 3)
- Apoa1 (apolipoprotein A-I)
- Apoa2 (apolipoprotein A-II)
- Apob (apolipoprotein B)
- Apoe (apolipoprotein E)
- Apom (apolipoprotein M)
- Arf1 (ARF GTPase 1)
- Bin1 (bridging integrator 1)
- Cd36 (CD36 molecule)
- Ces1d (carboxylesterase 1D)
- Ces1g (carboxylesterase 1G)
- Cideb (cell death-inducing DNA fragmentation factor, alpha subunit-like effector B)
- Dgat1 (diacylglycerol O-acyltransferase 1)
- Fabp1 (fatty acid binding protein 1, liver)
- Fabp2 (fatty acid binding protein 2, intestinal)
- Fech (ferrochelatase)
- Lpcat3 (lysophosphatidylcholine acyltransferase 3)
- Mfsd2a (MFSD2 lysolipid transporter A, lysophospholipid)
- Mttp (microsomal triglyceride transfer protein)
- Pcdhga3 (protocadherin gamma subfamily A, 3)
- Plagl2 (pleiomorphic adenoma gene-like 2)
- Ppia (peptidylprolyl isomerase A)
- Sh3gl2 (SH3-domain GRB2-like 2)
- Snx9 (sorting nexin 9)
- Soat1 (sterol O-acyltransferase 1)
- Soat2 (sterol O-acyltransferase 2)
- Vamp7 (vesicle-associated membrane protein 7)
